# PTPRD

Organism: Homo sapiens
Source: miEAA, miRTarBase mature

microRNAs (30):
- hsa-miR-340-5p
- hsa-miR-424-5p
- hsa-miR-3163
- hsa-miR-8076
- hsa-miR-200b-3p
- hsa-miR-15b-5p
- hsa-miR-891b
- hsa-miR-200c-3p
- hsa-miR-646
- hsa-miR-195-5p
- hsa-miR-200a-3p
- hsa-miR-6838-5p
- hsa-miR-5011-5p
- hsa-miR-16-5p
- hsa-miR-141-3p
- hsa-miR-4791
- hsa-miR-1246
- hsa-miR-4524a-5p
- hsa-miR-3201
- hsa-miR-429
- hsa-miR-190a-3p
- hsa-miR-1-3p
- hsa-miR-3924
- hsa-miR-374b-3p
- hsa-miR-4524b-5p
- hsa-miR-135a-5p
- hsa-miR-497-5p
- hsa-miR-503-5p
- hsa-miR-5583-3p
- hsa-miR-15a-5p
